# glycoprotein biosynthetic process

Organism: Homo sapiens
Source: Harmonizome dataset GO Biological Process Annotations 2023
Set type: biological process
Association: gene-biological process associations from curated gene annotations
Measurement: association by literature curation

The chemical reactions and pathways resulting in the formation of glycoproteins, any protein that contains covalently bound glycose (i.e. monosaccharide) residues; the glycose occurs most commonly as oligosaccharide or fairly small polysaccharide but occasionally as monosaccharide. (Gene Ontology, GO_0009101)

Genes (81):
FOXL1, GOLGA2, BMPR1B, B3GALT5, PMM2, B3GALNT2, B3GALT6, ST8SIA2, ALG3, SERP1, FUT5, MGAT4A, COG7, C20orf173, ALG10B, NUS1P3, MGAT4B, FUT4, GALNTL5, ST3GAL4, ARFGEF1, A4GNT, CANT1, ST6GALNAC2, IGF1,
ST3GAL2, ST3GAL5, NPC1, DAD1, CHST11, ST8SIA1, ST3GAL6, CHST12, CHST9, TMEM106A, ST8SIA5, B4GALT5, AQP11, ST3GAL3, FUT9, ST8SIA6, GCNT1, B4GALT7, FAM20B, B3GNT1, FUT2, SERP2, CSGALNACT2, GOLPH3, FKTN,
ALG5, ST8SIA3, LARGE1, COG3, CHST10, POFUT3, TMEM59, FUT1, ST8SIA4, GAL3ST2, ALG1L2, PDCD6, ALG1, XYLT1, B3GALT2, GAL3ST4, CHST13, B3GNT5, BMPR2, ATP7A, DDOST, TNIP1, GAL3ST3, ST3GAL1, CHST8,
GMPPB, CSGALNACT1, FUT6, ST6GALNAC1, FUT7, GCNT2

Link: http://amigo.geneontology.org/amigo/term/GO_0009101
